# Low hanging columella

Organism: Homo sapiens
Source: DisGeNET, all sources
Class: Finding

Score 0.1 to 0.3 (17):
CDH11, CREBBP, CTNNB1, ATN1, EP300, BPTF, GJA1, MGAT2, RAC1, UBE2A, ZNF148, AIMP2, NOG, ZEB2, THOC6, ASXL3, CKAP2L

UMLS: C1856119
